Organism: Xenopus laevis
Source: Gene Ontology annotations
Aspect: molecular function
Evidence codes: IEA electronic annotation; IMP mutant phenotype

Genes annotated directly (1):
- kmt2d.L (lysine methyltransferase 2D L homeolog): enables, IMP PMID:31813957; IMP (part of neural crest cell migration; part of neural crest cell differentiation; occurs in cytoplasm; occurs in migratory neural crest cell) PMID:31813957; IEA

Genes annotated directly: enables, IEA (10):
setd1b.S, smyd1.L, setd1b.L, setd1a.L, kmt2c.S, kmt2b.L, setd1a.S, kmt2a.L, nsd3.L, kmt2a.S

Further genes annotated to more specific terms (7):
XB5904899.L, smyd2.S, prdm2.S, smyd2.L, nsd2.S, setd7.L, setd4.L

GO term: histone H3K4 methyltransferase activity
Catalysis of the reaction: S-adenosyl-L-methionine + histone H3 L-lysine (position 4) = S-adenosyl-L-homocysteine + histone H3 N6-methyl-L-lysine (position 4). This reaction is the addition of up to three methyl groups to the lysine residue at position 4 of the histone H3 protein.
Identifier: GO:0042800
Synonyms: histone H3 lysine 4-specific methyltransferase activity; histone H3K4 methylase activity; histone lysine N-methyltransferase activity (H3-K4 specific); histone methylase activity (H3-K4 specific); histone methyltransferase activity (H3-K4 specific); histone-H3K4 methyltransferase activity
Parent terms: is a protein-lysine N-methyltransferase activity; is a histone H3 methyltransferase activity
Child terms with annotated genes: histone H3K4 monomethyltransferase activity (7); histone H3K4 dimethyltransferase activity (1); histone H3K4 trimethyltransferase activity (10)
